PMC8767007-Table 2.XLSX-COMMON-19 Common Elements In CVD UP And CKD UP
Homo sapiens, Enrichr library Rummagene signatures

Study: PMC8767007
Set type: gene sets mined from supplementary tables of open-access papers
Resource: https://rummagene.com/

Labelled up (19):
BCL6, CASP4, CASP5, COX7B, GABPB2, GPCPD1, GRN, HMGB2, IRAK3, KDM5D, NFE2L1, NPPB, NPR3, PDZK1IP1, RPS24, RSRP1, SOCS3, THY1, TNFSF10
